Relations of Homo sapiens CCT6B in MSigDB transcription factor motif sets, through Pathway Commons

CCT6B has its expression controlled by E4F1; FOXF2; GABPA; GABPB2; NFE2.